feeding behavior
Canis lupus familiaris, Gene Ontology annotations

Behavior associated with the intake of food.

Identifier: GO:0007631
Synonyms: behavioral response to food; behavioural response to food; feeding behaviour
Parent terms: is a behavior
Child terms with annotated genes: adult feeding behavior (3); eating behavior (5); drinking behavior (2)
Aspect: biological process
Evidence codes: IBA biological aspect of ancestor; IEA electronic annotation; ISS sequence or structural similarity

Genes annotated directly (2):
- HTR2C (5-hydroxytryptamine receptor 2C): involved in, IEA; ISS
- PRLHR (prolactin releasing hormone receptor): involved in, IBA

Genes annotated directly: involved in, IBA; IEA (5):
A0A8I3NGZ9, NPB, PPY, PRLH, PYY

Genes annotated directly: involved in, IEA (7):
- GPR83 (G protein-coupled receptor 83)
- HCRT (hypocretin neuropeptide precursor)
- HCRTR1 (hypocretin receptor 1)
- HCRTR2 (hypocretin receptor 2)
- NPY (neuropeptide Y)
- PMCH (pro-melanin concentrating hormone)
- STRA6 (signaling receptor and transporter of retinol STRA6)

Further genes annotated to more specific terms (9):
- ACE2 (angiotensin converting enzyme 2)
- AGRP (agouti related neuropeptide)
- BSX (brain specific homeobox)
- CARTPT (CART prepropeptide)
- CNTN2 (contactin 2)
- EN1 (engrailed homeobox 1)
- GDF15 (growth differentiation factor 15)
- LEP (leptin)
- TRH (thyrotropin releasing hormone)
